# MITF

Organism: Homo sapiens
Source: Harmonizome dataset Pathway Commons Protein-Protein Interactions
Set type: interacting protein
Association: protein-protein associations from low-throughput or high-throughput protein-protein interaction data
Measurement: association by data aggregation

microphthalmia-associated transcription factor. This gene encodes a transcription factor that contains both basic helix-loop-helix and leucine zipper structural features. It regulates the differentiation and development of melanocytes retinal pigment epithelium and is also responsible for pigment cell-specific transcription of the melanogenesis enzyme genes. Heterozygous mutations in the this gene cause auditory-pigmentary syndromes, such as Waardenburg syndrome type 2 and Tietz syndrome. Alternatively spliced transcript variants encoding different isoforms have been identified. [provided by RefSeq, Jul 2008] (NCBI Entrez Gene Database, 4286)

Genes (43):
MARK3, IL6, GSK3B, PIAS2, CDK2, TFEC, SPI1, TFEB, SUMO2, GSK3A, PAX6, MAPK14, APP, SUMO1, RPS6KA1, RB1, HINT1, PAX3, HK3, IL6R, PIAS3, MAPK3, ELAVL1, EBP, JAK1,
PATZ1, UBE2I, EP300, CTNNB1, TTK, EPAS1, PIAS1, LEF1, MAPK1, YWHAZ, OTX2, IL6ST, PSMD14, MAPK11, LMO4, TFE3, FOS, STUB1

Link: http://www.ncbi.nlm.nih.gov/gene/4286
